Organism: Homo sapiens
Source: Orphanet rare diseases and associated genes

Associated genes (1):
- PITX1 (paired like homeodomain 1): disease-causing germline mutation(s), PMID:18950742

Disease: Familial clubfoot due to PITX1 point mutation
Identifier: ORPHA:293150
Parent terms: is a Patellar dysostosis; is a Familial clubfoot with or without associated lower limb anomalies
